Gene-disease associations from all sources, text mining included, DisGeNET
Organism: Homo sapiens

Navajo Familial Neurogenic Arthropathy: MPV17
Naxos disease: JUP, DSP, DSC2, PKP2
Near sudden infant death syndrome: IDS, SCN5A
Neck Pain Score 1: MCM6, MGAM, MGAM2, SLC5A10, LINC02558
Neck muscle hypertrophy: CIZ1
Neck pterygia: CHRNG
Neck stiffness: COL2A1, DKK1, NDE1, NEK9, PPP6R2
Neck swelling: KNG1, C20orf181
Necrobiosis Lipoidica Diabeticorum: GLI1
Necrobiotic Xanthogranuloma: STAB1
Necrolysis epidermal: GZMB, IFNG, MIR18A
Necrolytic Migratory Erythema: GCG, SST
Necrosis NEC: PCSK1
Necrosis of placenta: AFP
Necrotic melanoma: IL10
Necrotic tumor: NHS
Necrotising myositis: GAST, GALNS, HMGCR, PAGR1
Necrotising vasculopathy: ADA2
Necrotizing Arteritis: IL1B
Necrotizing Funisitis: CSF3
Necrotizing Scleritis: MMP9, TIMP1
Necrotizing Ulcerative Gingivitis: CFB
Necrotizing glomerulonephritis: MPO, CFH, IL11
Necrotizing lymphadenitis: EXT1
Necrotizing vasculitis: MPO, PRTN3, HLA-DRB1, PREP
Needle phobia: MTX1
Negative myoclonus: SGCE
Negativism in catatonia: SLC6A4
Neisseria infection: C5, CFD
Neisseriaceae Infections: C8A, C8B, CFD
Nelson Syndrome: POMC, NR3C1, IL6, TP53
Nemaline Myopathy 2: NEB, RIF1
Nemaline Myopathy 3, With Intranuclear Rods: ACTA1
Nemaline Myopathy 7: CFL2
Nemaline Myopathy, Autosomal Dominant: TPM1, TPM3, ACTA1, ACTB
Nemaline myopathy 1: TPM3
Nemaline myopathy 4: TPM2
Nemaline myopathy 6: KBTBD13
Neonatal Late-Onset Sepsis: CRP, DDT, CXCL12, CXCR4
Neonatal Listeriosis: TNF, LXN
